Organism: Mus musculus
Source: miEAA, GO Annotations indirect mature

microRNAs (33):
- mmu-let-7b-5p
- mmu-let-7e-5p
- mmu-miR-1192
- mmu-miR-1195
- mmu-miR-1199-5p
- mmu-miR-124-3p
- mmu-miR-143-3p
- mmu-miR-17-5p
- mmu-miR-181a-5p
- mmu-miR-1896
- mmu-miR-190a-5p
- mmu-miR-1955-3p
- mmu-miR-195a-5p
- mmu-miR-19b-3p
- mmu-miR-1a-3p
- mmu-miR-203-3p
- mmu-miR-216b-5p
- mmu-miR-297a-5p
- mmu-miR-29a-3p
- mmu-miR-29b-3p
- mmu-miR-301b-3p
- mmu-miR-3074-5p
- mmu-miR-3089-5p
- mmu-miR-320-3p
- mmu-miR-327
- mmu-miR-340-5p
- mmu-miR-3572-3p
- mmu-miR-495-3p
- mmu-miR-5135
- mmu-miR-539-5p
- mmu-miR-574-5p
- mmu-miR-691
- mmu-miR-706

microRNA set: response to mechanical stimulus (GO:0009612)
